# protein import into the intermembrane space via the disulfide relay system

Organism: Sus scrofa
Source: Gene Ontology annotations
Aspect: biological process
Evidence codes: IBA biological aspect of ancestor

The import of small cysteine-containing proteins from the cytosol across the outer mitochondrial membrane via the TOM complex driven by oxidative folding.

Genes annotated directly (1):
- AIFM1 (apoptosis inducing factor mitochondria associated 1): involved in, IBA

Identifier: GO:0160203
Synonyms: MIA pathway; mitochondrial disulfide relay system; mitochondrial intermembrane space assembly pathway
Parent terms: is a protein import into mitochondrial intermembrane space
